myosin V binding (GO:0031489)
Homo sapiens, miEAA, GO Annotations indirect mature

microRNAs (443):
hsa-miR-520h hsa-miR-527 hsa-miR-875-3p hsa-miR-3689e hsa-miR-6879-5p hsa-miR-1252-5p hsa-miR-6507-3p hsa-miR-4740-3p hsa-miR-4739 hsa-miR-6877-5p hsa-miR-370-3p hsa-miR-3173-5p hsa-miR-30e-5p hsa-miR-6809-3p hsa-miR-6893-3p hsa-miR-7-2-3p hsa-miR-532-5p hsa-miR-4775 hsa-miR-8485 hsa-miR-301a-3p hsa-miR-7843-5p hsa-miR-6501-5p hsa-miR-8085 hsa-miR-4520-3p hsa-miR-7154-3p
hsa-miR-4258 hsa-miR-548n hsa-miR-4779 hsa-miR-4723-3p hsa-miR-874-3p hsa-miR-1233-5p hsa-miR-152-3p hsa-miR-122-3p hsa-miR-6778-5p hsa-miR-4308 hsa-miR-142-5p hsa-miR-4485-5p hsa-miR-335-5p hsa-miR-623 hsa-miR-548at-5p hsa-miR-144-3p hsa-miR-5003-5p hsa-miR-7156-3p hsa-miR-5685 hsa-miR-6867-5p hsa-miR-6803-5p hsa-miR-6513-3p hsa-miR-4524b-3p hsa-miR-6825-5p hsa-miR-6769b-3p
hsa-miR-301b-3p hsa-miR-1262 hsa-miR-3928-3p hsa-miR-17-5p hsa-miR-4469 hsa-miR-6778-3p hsa-miR-9500 hsa-miR-6799-5p hsa-miR-181c-3p hsa-miR-4647 hsa-miR-4707-3p hsa-miR-4697-5p hsa-miR-30b-3p hsa-miR-4427 hsa-miR-215-5p hsa-miR-106a-5p hsa-miR-4633-5p hsa-miR-4797-5p hsa-miR-8064 hsa-miR-4648 hsa-miR-4703-5p hsa-miR-6127 hsa-miR-301a-5p hsa-miR-6883-5p hsa-miR-1343-5p
hsa-miR-20b-5p hsa-miR-3116 hsa-miR-6849-5p hsa-miR-8070 hsa-miR-4728-5p hsa-miR-3163 hsa-miR-6787-5p hsa-miR-939-5p hsa-miR-1185-2-3p hsa-miR-2053 hsa-miR-6130 hsa-miR-548m hsa-miR-3689f hsa-miR-193a-3p hsa-miR-590-3p hsa-miR-758-3p hsa-miR-6839-3p hsa-miR-507 hsa-miR-30b-5p hsa-miR-1908-5p hsa-miR-454-3p hsa-miR-3940-3p hsa-miR-548ao-5p hsa-miR-6716-5p hsa-miR-4751
hsa-miR-658 hsa-miR-6808-5p hsa-miR-508-5p hsa-miR-4446-5p hsa-miR-4638-5p hsa-miR-519d-3p hsa-miR-6815-3p hsa-miR-6754-5p hsa-miR-3183 hsa-miR-6760-5p hsa-miR-92b-5p hsa-miR-124-3p hsa-miR-320a-3p hsa-miR-4295 hsa-miR-3149 hsa-miR-4436b-3p hsa-miR-6763-5p hsa-miR-20a-5p hsa-miR-301b-5p hsa-miR-487a-3p hsa-miR-519c-3p hsa-miR-6794-5p hsa-miR-4653-5p hsa-miR-3180-5p hsa-miR-6129
hsa-miR-3529-3p hsa-miR-2681-5p hsa-miR-6511b-5p hsa-miR-526b-3p hsa-miR-6783-5p hsa-miR-1286 hsa-miR-148b-3p hsa-miR-6512-3p hsa-miR-4441 hsa-miR-6841-3p hsa-miR-3681-5p hsa-miR-1304-3p hsa-miR-661 hsa-miR-455-3p hsa-miR-610 hsa-miR-4722-5p hsa-miR-216b-3p hsa-miR-32-5p hsa-miR-6873-3p hsa-miR-3065-5p hsa-miR-195-3p hsa-miR-4742-3p hsa-miR-548ah-5p hsa-miR-451b hsa-miR-5047
hsa-miR-6720-5p hsa-miR-3689b-5p hsa-miR-4270 hsa-miR-6077 hsa-miR-4488 hsa-miR-103a-3p hsa-miR-4690-3p hsa-miR-27b-5p hsa-miR-6847-5p hsa-miR-7-5p hsa-miR-6797-5p hsa-miR-4426 hsa-miR-129-5p hsa-miR-106b-5p hsa-miR-4756-5p hsa-let-7f-2-3p hsa-miR-542-3p hsa-miR-513a-5p hsa-miR-1273h-5p hsa-miR-197-3p hsa-miR-665 hsa-miR-7976 hsa-miR-146a-3p hsa-miR-4662b hsa-miR-877-3p
hsa-miR-30c-5p hsa-miR-5011-5p hsa-miR-520a-5p hsa-miR-7-1-3p hsa-miR-409-5p hsa-miR-411-5p hsa-miR-143-5p hsa-miR-1244 hsa-miR-7852-3p hsa-miR-7110-3p hsa-miR-6516-5p hsa-miR-4713-5p hsa-miR-3187-3p hsa-miR-146b-3p hsa-miR-186-5p hsa-miR-3153 hsa-miR-25-5p hsa-miR-5006-3p hsa-miR-1249-5p hsa-miR-8069 hsa-miR-577 hsa-miR-6821-5p hsa-miR-122-5p hsa-miR-30d-5p hsa-miR-432-3p
hsa-miR-548ax hsa-miR-4793-3p hsa-miR-4716-5p hsa-miR-3138 hsa-miR-7106-5p hsa-miR-140-5p hsa-miR-588 hsa-miR-519a-3p hsa-miR-410-3p hsa-miR-5691 hsa-miR-3194-5p hsa-miR-3978 hsa-miR-504-3p hsa-miR-6807-3p hsa-miR-5587-5p hsa-miR-103a-2-5p hsa-miR-4703-3p hsa-miR-6795-5p hsa-miR-4735-5p hsa-miR-3180 hsa-miR-3609 hsa-miR-6811-5p hsa-miR-148a-3p hsa-miR-375-3p hsa-miR-3178
hsa-miR-487b-5p hsa-miR-4284 hsa-miR-548l hsa-miR-4680-3p hsa-miR-548an hsa-miR-545-3p hsa-miR-6892-3p hsa-let-7b-5p hsa-miR-5693 hsa-miR-574-5p hsa-miR-193b-5p hsa-miR-382-5p hsa-miR-452-5p hsa-miR-4769-5p hsa-miR-4435 hsa-miR-6887-5p hsa-miR-509-3-5p hsa-miR-3145-3p hsa-miR-6741-3p hsa-miR-491-3p hsa-miR-3921 hsa-miR-5688 hsa-miR-6751-5p hsa-miR-483-3p hsa-miR-3150a-3p
hsa-miR-6742-3p hsa-miR-3923 hsa-miR-95-5p hsa-miR-1247-3p hsa-miR-6735-5p hsa-miR-4514 hsa-miR-4767 hsa-miR-5699-5p hsa-miR-759 hsa-miR-3914 hsa-miR-6789-3p hsa-miR-488-3p hsa-miR-151a-5p hsa-miR-3915 hsa-miR-93-5p hsa-miR-3196 hsa-miR-324-5p hsa-miR-544a hsa-miR-6816-5p hsa-miR-5590-3p hsa-miR-451a hsa-miR-302c-5p hsa-miR-4701-3p hsa-miR-4763-5p hsa-miR-1207-5p
hsa-miR-450b-5p hsa-miR-6833-3p hsa-miR-663a hsa-miR-4524a-3p hsa-miR-127-5p hsa-miR-6836-3p hsa-miR-4438 hsa-miR-92a-3p hsa-miR-4423-5p hsa-miR-6835-5p hsa-miR-130a-3p hsa-miR-6787-3p hsa-miR-3191-3p hsa-miR-200b-3p hsa-miR-525-5p hsa-miR-6893-5p hsa-miR-615-5p hsa-miR-6499-3p hsa-miR-192-5p hsa-miR-4279 hsa-miR-6805-3p hsa-miR-524-5p hsa-miR-4510 hsa-miR-6858-3p hsa-miR-3140-5p
hsa-miR-518a-5p hsa-miR-642a-5p hsa-miR-324-3p hsa-miR-3680-3p hsa-miR-3666 hsa-miR-6515-5p hsa-miR-6731-5p hsa-miR-363-3p hsa-miR-92b-3p hsa-miR-202-3p hsa-miR-4430 hsa-miR-4654 hsa-miR-299-5p hsa-miR-26b-5p hsa-miR-3689a-5p hsa-miR-155-5p hsa-miR-3135b hsa-miR-1237-5p hsa-miR-139-3p hsa-miR-27a-3p hsa-miR-6791-3p hsa-miR-6133 hsa-miR-190a-3p hsa-miR-4755-5p hsa-miR-1277-5p
hsa-miR-6799-3p hsa-miR-599 hsa-miR-502-5p hsa-miR-212-5p hsa-miR-4455 hsa-miR-4778-5p hsa-miR-6832-5p hsa-miR-520g-3p hsa-miR-1250-3p hsa-miR-6785-5p hsa-miR-1301-3p hsa-miR-4761-3p hsa-miR-101-3p hsa-miR-940 hsa-miR-519b-3p hsa-miR-8071 hsa-miR-6776-5p hsa-miR-3175 hsa-miR-6780a-5p hsa-miR-6807-5p hsa-miR-6867-3p hsa-miR-452-3p hsa-miR-4418 hsa-miR-648 hsa-miR-6771-3p
hsa-miR-1-3p hsa-miR-6890-3p hsa-miR-767-5p hsa-miR-30a-5p hsa-miR-27b-3p hsa-miR-6849-3p hsa-miR-6829-3p hsa-miR-3942-5p hsa-miR-204-5p hsa-miR-217-5p hsa-miR-19a-3p hsa-miR-3189-3p hsa-miR-487a-5p hsa-miR-1185-1-3p hsa-miR-6752-5p hsa-miR-325 hsa-miR-5197-3p hsa-miR-595 hsa-miR-4253 hsa-miR-1913 hsa-miR-6739-5p hsa-miR-629-3p hsa-miR-5698 hsa-miR-629-5p hsa-miR-1321
hsa-miR-25-3p hsa-miR-1976 hsa-miR-4699-5p hsa-miR-7110-5p hsa-miR-873-5p hsa-miR-329-5p hsa-miR-4763-3p hsa-miR-4254 hsa-miR-3652 hsa-miR-660-3p hsa-miR-500a-3p hsa-miR-3691-5p hsa-miR-19b-3p hsa-miR-6872-3p hsa-miR-6842-5p hsa-miR-4801 hsa-miR-6862-5p hsa-miR-4678 hsa-miR-6736-5p hsa-miR-6124 hsa-miR-3689a-3p hsa-miR-6733-5p hsa-miR-132-5p hsa-miR-21-5p hsa-miR-149-3p
hsa-miR-7845-5p hsa-miR-4768-5p hsa-miR-6779-5p hsa-miR-4766-5p hsa-miR-211-5p hsa-miR-4731-3p hsa-miR-6817-3p hsa-miR-4692 hsa-miR-3689b-3p hsa-miR-153-5p hsa-miR-1307-3p hsa-miR-6845-3p hsa-miR-5187-3p hsa-miR-6832-3p hsa-miR-130b-3p hsa-miR-4668-5p hsa-miR-7151-3p hsa-miR-509-5p hsa-miR-4716-3p hsa-miR-196a-3p hsa-miR-4632-5p hsa-miR-335-3p hsa-miR-3120-3p hsa-miR-3689c hsa-miR-2276-5p
hsa-miR-495-3p hsa-miR-4768-3p hsa-miR-367-3p hsa-miR-744-3p hsa-miR-3180-3p hsa-miR-557 hsa-let-7c-5p hsa-miR-4701-5p hsa-miR-3194-3p hsa-miR-107 hsa-miR-520d-5p hsa-miR-766-3p hsa-miR-2115-3p hsa-miR-548s hsa-miR-4323 hsa-miR-583 hsa-miR-7703 hsa-miR-3926
